# Congenital Cholesteatoma

Organism: Rattus norvegicus
Source: Rat Genome Database disease ontology annotations
Evidence codes: ISO sequence orthology

Genes annotated directly (1):
- Cdkn1a (cyclin-dependent kinase inhibitor 1A): ISO PMID:23324739

Identifier: DOID:9002085
Parent terms: is a cholesteatoma
